# brainstem (part 3 of 5)

Organism: Mus musculus
Source: Alliance of Genome Resources curated wild-type expression
Aspect: anatomical structure

Genes expressed here, continued:
- Tada1: (TS28, knock-in reporter) PMID:24194600
- Etf1: (TS28, RNA in situ) PMID:16602821
- Bcl7b: (TS28, knock-in reporter) PMID:24194600
- Prss40: (TS28, knock-in reporter) PMID:24194600
- Gpr19: (TS28, knock-in reporter); (TS28, RT-PCR)
- Usp9x: (TS28, RT-PCR) PMID:9384609
- Prps2: (TS28, RNA in situ) PMID:16602821
- Angptl4: (TS28, knock-in reporter) PMID:24194600
- Uchl1: (TS28, RT-PCR); (TS28, knock-in reporter); 2 more
- Rps19bp1: (TS28, knock-in reporter) PMID:24194600
- Prkcd: (TS28, RNA in situ) PMID:16602821
- Med11: (TS28, knock-in reporter) PMID:24194600
- Cdc73: (TS28, RNA in situ) PMID:16602821
- Foxn4: (TS28, RNA in situ) PMID:16602821
- Btbd17: (TS28, RNA in situ) PMID:16602821
- Srp9: (TS28, knock-in reporter) PMID:24194600
- Per1: (TS28, RNA in situ) PMID:16602821
- Sema4f: (TS23, western) PMID:21945643; (TS28, western) PMID:21945643; 3 more
- Strn3: (TS28, knock-in reporter) PMID:24194600
- Sigmar1: (TS28, knock-in reporter) PMID:24194600
- Mrpl22: (TS28, knock-in reporter) PMID:24194600
- Dhrs3: (TS28, RNA in situ) PMID:16602821
- Cct4: (TS28, knock-in reporter) PMID:24194600
- Sars1: (TS28, knock-in reporter) PMID:24194600
- Grm3: (TS28, RNA in situ) PMID:16602821; (TS28, RT-PCR); 2 more
- Heg1: (TS28, knock-in reporter) PMID:24194600
- Rps6kl1: (TS28, knock-in reporter) PMID:24194600
- 1810015C11Rik: (TS28, RNA in situ) PMID:16602821
- Prokr1: (TS28, knock-in reporter) PMID:24194600
- Fbxo11: (TS28, knock-in reporter) PMID:24194600
- Hace1: (TS28, RNA in situ) PMID:16602821
- Gria2: (TS28, RNA in situ) PMID:16602821
- Egr1: (TS28, RNA in situ) PMID:16602821
- Bsn: (TS28, RNA in situ) PMID:16602821
- Mfsd8: (TS28, knock-in reporter) PMID:24194600
- Dock7: (TS28, RNA in situ) PMID:16602821
- Aspm: (TS28, RNA in situ) PMID:16602821
- Myo1b: (TS28, RNA in situ) PMID:16602821
- Etv3: (TS28, RNA in situ) PMID:16602821
- Nptx1: (TS28, RNA in situ) PMID:16602821
- Trim67: (TS28, western) PMID:29911180
- Atp1a2: (TS28, RNA in situ) PMID:16602821; (TS28, western) PMID:26911348; 2 more
- Prickle2: (TS25, RNA in situ) PMID:16487141
- Dnajc16: (TS28, knock-in reporter) PMID:24194600
- Wdr13: (TS28, RNA in situ) PMID:16602821
- Dppa3: (TS28, RNA in situ) PMID:16602821
- Pcx: (TS28, knock-in reporter) PMID:24194600
- Azi2: (TS28, RNA in situ) PMID:16602821
- Drc8 (dynein regulatory complex subunit 8): (TS28, knock-in reporter) PMID:24194600
- Serpinh1: (TS28, RNA in situ) PMID:16602821
- Penk: (TS28, RNA in situ) PMID:16602821
- Cenps: (TS28, knock-in reporter) PMID:24194600
- Drd3: (TS28, RNA in situ) PMID:16602821
- Tmem151b: (TS28, knock-in reporter) PMID:24194600
- Hspb8: (TS22, RNA in situ) PMID:22213583; (TS28, RNA in situ) PMID:22213583
- Xcr1: (TS28, RNA in situ) PMID:16602821
- Wac: (TS28, western) PMID:37402055
- Blk (Blk proto-oncogene, Src family tyrosine kinase): (TS28, RNA in situ) PMID:16602821
- Ngfr: (TS28, knock-in reporter) PMID:24194600; (TS28, RNA in situ) PMID:16602821
- Junb: (TS28, knock-in reporter) PMID:24194600
- Vgll3: (TS23, RNA in situ) PMID:19118645; (TS25, RNA in situ) PMID:19118645
- Nsd3: (TS28, knock-in reporter) PMID:24194600
- Mtmr7: (TS28, RNA in situ) PMID:16602821
- Akt3: (TS28, RNA in situ) PMID:16602821
- Ptcd3: (TS28, knock-in reporter) PMID:24194600
- Cemip: (TS28, RNA in situ) PMID:16602821
- Fgf7: (TS28, knock-in reporter) PMID:24194600
- Foxp1: (TS28, knock-in reporter) PMID:24194600; (TS28, northern) PMID:14980377
- Kcnb1: (TS28, knock-in reporter) PMID:24194600
- Tfpi: (TS28, RNA in situ) PMID:16602821
- Tuba8: (TS28, RT-PCR) PMID:20466094
- Bicc1: (TS28, RNA in situ) PMID:16602821
- Dlg2: (TS28, RNA in situ) PMID:16602821
- Mthfd1: (TS28, knock-in reporter) PMID:24194600
- Cdk5r1: (TS28, RNA in situ) PMID:16602821
- Cntn2: (TS23, immunohistochemistry) PMID:8089271; (TS24, immunohistochemistry) PMID:8089271; 1 more
- Dtx4: (TS28, RNA in situ) PMID:16602821
- Dynll1: (TS28, RNA in situ) PMID:16602821
- Ccdc91: (TS28, RNA in situ) PMID:16602821
- Slc12a5: (TS28, RT-PCR) PMID:17715129; (TS25, RT-PCR) PMID:36497119; 7 more
- Trib1: (TS28, RNA in situ) PMID:16602821
- Nrtn: (TS28, RNA in situ) PMID:16602821
- Sin3b: (TS28, RNA in situ) PMID:16602821
- Foxa1: (TS28, RNA in situ) PMID:16602821
- Mtor: (TS28, RNA in situ) PMID:16602821
- Comt: (TS28, knock-in reporter) PMID:24194600; (TS28, RT-PCR) PMID:14614146; 1 more
- Neurod4: (TS28, RNA in situ) PMID:16602821
- Abca3: (TS28, knock-in reporter) PMID:24194600
- Tnk2: (TS26, RNA in situ) PMID:16750431; (TS28, western) PMID:16750431; 6 more
- Agbl1: (TS28, RNA in situ) PMID:16602821
- Nrcam: (TS21, immunohistochemistry) PMID:12182881
- Ywhah: (TS28, RNA in situ) PMID:16602821
- Dpm2 (dolichyl-phosphate mannosyltransferase subunit 2, regulatory): (TS28, knock-in reporter) PMID:24194600
- Stat5a (signal transducer and activator of transcription 5A): (TS28, RNA in situ) PMID:16602821
- Adora1: (TS28, knock-in reporter) PMID:24194600
- Dnaaf2: (TS28, knock-in reporter) PMID:24194600
- Sstr1: (TS28, knock-in reporter); (TS28, RT-PCR); 1 more
- Mbd3: (TS28, RNA in situ) PMID:16602821
- Mylk: (TS28, RNA in situ) PMID:16602821
- Akap11: (TS28, knock-in reporter) PMID:24194600
- Tm9sf4: (TS28, RNA in situ) PMID:16602821
- Dpy19l4: (TS27, RNase protection) PMID:11297529
- Bcl10: (TS28, RNA in situ) PMID:16602821
- Vopp1: (TS28, knock-in reporter) PMID:24194600
- Pcdh7 (protocadherin 7): (TS22, RNA in situ) PMID:21440680
- Avpr1a: (TS28, RT-PCR); (TS28, RNA in situ) PMID:16602821
- 9630010G10Rik: (TS28, RNA in situ) PMID:16602821
- Cdc20: (TS28, knock-in reporter) PMID:24194600
- Intu: (TS28, RNA in situ) PMID:16602821
- S1pr2: (TS28, RNA in situ) PMID:16602821
- Camta1: (TS28, RNA in situ) PMID:16602821
- Dnajb1: (TS28, RNA in situ) PMID:16602821
- Oprl1: (TS28, RT-PCR)
- Eef1akmt2: (TS28, knock-in reporter) PMID:24194600
- Zmiz2: (TS28, knock-in reporter) PMID:24194600
- Lrrc47: (TS28, RNA in situ) PMID:16602821
- Fes: (TS28, RNA in situ) PMID:16602821
- Mtmr3: (TS28, knock-in reporter) PMID:24194600
- Itgb8: (TS28, knock-in reporter) PMID:24194600
- Met: (TS21, RNA in situ) PMID:23548689; (TS23, RNA in situ) PMID:23548689; 3 more
- Ciita: (TS28, RNA in situ) PMID:16602821
- Rfxank: (TS28, RNA in situ) PMID:16602821
- Sptssb (serine palmitoyltransferase, small subunit B): (TS28, knock-in reporter) PMID:24194600
- Mrpl58: (TS28, RNA in situ) PMID:16602821; (TS28, knock-in reporter) PMID:24194600
- Numb: (TS28, RNA in situ) PMID:16602821
- Akap9: (TS28, RNA in situ) PMID:16602821
- Mlst8: (TS28, RNA in situ) PMID:16602821
- Bcl2l2: (TS28, RNA in situ) PMID:16602821
- Pnkd (paroxysmal nonkinesiogenic dyskinesia): (TS28, RNA in situ) PMID:16602821
- Adam21: (TS28, RT-PCR)
- Arrdc1: (TS28, knock-in reporter) PMID:24194600
- Slc25a33: (TS28, RNA in situ) PMID:15226823
- Rap2b: (TS28, knock-in reporter) PMID:24194600
- Cdon (cell adhesion associated, oncogene regulated): (TS28, RNA in situ) PMID:16602821
- Slc35h1: (TS28, RNA in situ) PMID:16602821; (TS28, knock-in reporter) PMID:24194600
- Katnal1: (TS28, RT-PCR) PMID:30448058
- Abcb1a: (TS28, RNA in situ) PMID:16602821
- Cacng5: (TS28, RNA in situ) PMID:16602821
- Slc45a4: (TS28, RNA in situ) PMID:16602821
- Defb11 (defensin beta 11): (TS28, RNA in situ) PMID:16602821
- Rab5b: (TS28, RNA in situ) PMID:16602821
- Cbln2: (TS28, RT-PCR) PMID:16930405; (TS28, RT-PCR) PMID:20525073; 1 more
- Crb3: (TS28, RNA in situ) PMID:16602821
- Kmt5b: (TS28, RNA in situ) PMID:36897941; (TS27, RNA in situ) PMID:36897941
- Dynlrb1: (TS28, RNA in situ) PMID:16602821
- Zfpm2 (zinc finger protein, multitype 2): (TS28, RNA in situ) PMID:9927674
- Btg3: (TS28, RNA in situ) PMID:16602821
- Macroh2a1: (TS28, RNA in situ) PMID:16602821
- Adamtsl5: (TS28, knock-in reporter) PMID:24194600
- Scamp5: (TS28, knock-in reporter) PMID:24194600
- Rab43: (TS28, knock-in reporter) PMID:24194600
- Plp2: (TS28, RNA in situ) PMID:16602821
- Ercc5: (TS28, RNA in situ) PMID:16602821
- Mtf1: (TS28, knock-in reporter) PMID:24194600
- Rasgrf1: (TS28, knock-in reporter) PMID:24194600; (TS28, RNA in situ) PMID:16602821
- Aph1a: (TS28, RNA in situ) PMID:16602821; (TS28, knock-in reporter) PMID:24194600
- Pqbp1: (TS23, RNA in situ) PMID:16190883
- Twsg1: (TS28, RT-PCR)
- Phkg2: (TS28, knock-in reporter) PMID:24194600
- Dusp3: (TS28, RNA in situ) PMID:16602821
- Sema3b: (TS28, RNA in situ) PMID:16602821
- Ntn4: (TS28, RNA in situ) PMID:16602821; (TS28, RT-PCR) PMID:11038171
- Esrrb: (TS28, RNA in situ) PMID:15226823
- Plcd4: (TS28, knock-in reporter) PMID:24194600
- Idh2: (TS28, knock-in reporter) PMID:24194600
- Grin2c: (TS28, RNA in situ) PMID:16602821
- Fam234b: (TS28, RNA in situ) PMID:16602821
- Trim2: (TS28, RNA in situ) PMID:16602821
- Pafah1b3: (TS28, RNA in situ) PMID:16602821
- Rab11fip5: (TS28, knock-in reporter) PMID:24194600
- Actg1: (TS28, RNA in situ) PMID:16602821
- Srrm1: (TS28, RNA in situ) PMID:16602821
- Ywhaz: (TS28, RNA in situ) PMID:16602821
- Ppp2r5c: (TS28, RNA in situ) PMID:16602821; (TS28, RNA in situ) PMID:15095873
- Socs2: (TS27, RNA in situ) PMID:10867663; (TS28, RNA in situ) PMID:10867663
- Napa: (TS28, RNA in situ) PMID:16602821
- Rsad1: (TS28, knock-in reporter) PMID:24194600
- Insl5: (TS28, RT-PCR) PMID:27069866; (TS28, RT-PCR)
- Jtb: (TS28, knock-in reporter) PMID:24194600
- Macrod2: (TS28, western) PMID:30227424
- Rtn4rl2: (TS21, RNA in situ) PMID:14664809; (TS28, RNA in situ) PMID:14664809
- Jag1: (TS28, RNA in situ) PMID:16602821
- Smoc2 (SPARC related modular calcium binding 2): (TS28, knock-in reporter) PMID:24194600
- Nup37: (TS28, knock-in reporter) PMID:24194600
- Mbd2: (TS28, RNA in situ) PMID:16602821
- Irak2: (TS28, knock-in reporter) PMID:24194600
- Tyr: (TS28, RNA in situ) PMID:16602821
- Lmbr1: (TS28, RT-PCR)
- Prrt2: (TS28, western) PMID:27052163
- Ncoa6: (TS28, RNA in situ) PMID:16602821
- Rtn2: (TS28, RNA in situ) PMID:16602821
- Cyb5d1: (TS28, knock-in reporter) PMID:24194600
- Lhx9: (TS28, RNA in situ) PMID:16602821
- Apoc2: (TS28, RNA in situ) PMID:16602821
- Rabac1: (TS28, knock-in reporter) PMID:24194600
- Dll1: (TS28, RNA in situ) PMID:16602821
- Gfpt1: (TS28, knock-in reporter) PMID:24194600
- Atp5mf (ATP synthase membrane subunit f): (TS28, RNA in situ) PMID:16602821
- St8sia2: (TS28, RNA in situ) PMID:16602821
- Alms1: (TS28, RNA in situ) PMID:16602821
- Eps8: (TS28, RNA in situ) PMID:16602821
- Fbxl5: (TS28, RNA in situ) PMID:16602821
- Epb41l4b: (TS28, knock-in reporter) PMID:24194600
- Eomes: (TS28, RNA in situ) PMID:16602821
- Efnb1: (TS28, RNA in situ) PMID:16602821
- Irx4: (TS22, RNA in situ) PMID:21440680
- Csn3: (TS28, RNA in situ) PMID:16602821
- Arpc5l: (TS28, knock-in reporter) PMID:24194600
- Ern1: (TS28, RNA in situ) PMID:11146108
- Zmynd15: (TS28, RNA in situ) PMID:16602821
- Arl6ip1: (TS28, knock-in reporter) PMID:24194600; (TS28, RNA in situ) PMID:16602821
- Tgfb2: (TS28, RNA in situ) PMID:16602821
- Tatdn2: (TS28, knock-in reporter) PMID:24194600
- Ctdspl2: (TS28, knock-in reporter) PMID:24194600
- Zfp568: (TS28, RNA in situ) PMID:16602821
- Satb1: (TS28, knock-in reporter) PMID:24194600
- Dnajc15: (TS28, knock-in reporter) PMID:24194600
- Nwd1: (TS28, RNA in situ) PMID:30004576
- Atf7: (TS28, RNA in situ) PMID:16602821
- Gdf11: (TS28, knock-in reporter) PMID:24194600
- Psen1: (TS28, knock-in reporter) PMID:24194600; (TS28, RNA in situ) PMID:16602821
- Reln: (TS28, RNA in situ) PMID:16602821; (TS25, RNA in situ) PMID:10328932; 3 more
- Rest: (TS28, RNA in situ) PMID:16602821
- Pdgfra: (TS28, RT-PCR) PMID:30654933; (TS27, RT-PCR) PMID:30654933
- Nr2f6: (TS28, RNA in situ) PMID:16602821
- Wnt3a: (TS28, RNA in situ) PMID:16602821
- Cyp2u1: (TS28, knock-in reporter) PMID:24194600
- Wars1: (TS28, RNA in situ) PMID:16602821
- Sirt7: (TS28, RNA in situ) PMID:16602821
- Chchd3: (TS28, RNA in situ) PMID:16602821
- Vps72: (TS28, RNA in situ) PMID:16602821
- Tymp: (TS28, RNA in situ) PMID:16602821
- Aplnr: (TS28, RNA in situ) PMID:16602821
- Igf1: (TS28, RNA in situ) PMID:16602821
- Ppfia3: (TS28, western) PMID:21618221; (TS28, immunohistochemistry) PMID:21618221
- Rexo1: (TS28, RNA in situ) PMID:16602821
- Zfp60: (TS28, knock-in reporter) PMID:24194600
- Acap1: (TS28, knock-in reporter) PMID:24194600
- Fam217b: (TS28, knock-in reporter) PMID:24194600
- Timp2 (tissue inhibitor of metalloproteinase 2): (TS28, RT-PCR) PMID:16985004
- Hemgn: (TS28, knock-in reporter) PMID:24194600
- Parp2: (TS28, RNA in situ) PMID:16602821
- Ptpru (protein tyrosine phosphatase receptor type U): (TS28, knock-in reporter) PMID:24194600
- Tyw1: (TS28, knock-in reporter) PMID:24194600
- Slc9a4: (TS28, knock-in reporter) PMID:24194600
- Atp5mg: (TS28, knock-in reporter) PMID:24194600
- Spin1: (TS28, knock-in reporter) PMID:24194600
- Eno1: (TS28, RNA in situ) PMID:16602821
- Tspan18: (TS28, knock-in reporter) PMID:24194600
- Tbc1d4: (TS28, knock-in reporter) PMID:24194600
- Notch2: (TS28, RNA in situ) PMID:16602821
- Chrm1: (TS28, RNA in situ) PMID:16602821
- Oprd1: (TS28, knock-in reporter); (TS28, immunohistochemistry) PMID:18783375; 1 more
- Lypd6: (TS28, RNA in situ) PMID:16602821
- Tspo: (TS28, RNA in situ) PMID:16602821
- Cer1: (TS28, RT-PCR)
- Akap8l: (TS28, RNA in situ) PMID:16602821
- Grn: (TS28, immunohistochemistry) PMID:20737593; (TS28, knock-in reporter) PMID:20737593
- Bax: (TS28, RNA in situ) PMID:16602821
- Tac2: (TS28, RNA in situ) PMID:16602821
- Slc32a1: (TS20, western) PMID:22695116; (TS26, immunohistochemistry) PMID:18854036; 6 more
- Rasa3: (TS28, knock-in reporter) PMID:24194600
- S100a10: (TS28, RNA in situ) PMID:16602821
- Ift43: (TS28, knock-in reporter) PMID:24194600
- Akt2: (TS28, RNA in situ) PMID:16602821
- Arhgap44: (TS28, RNA in situ) PMID:16602821
- Ap4e1: (TS28, knock-in reporter) PMID:24194600
- Arvcf: (TS28, RT-PCR) PMID:14614146; (TS28, RNA in situ) PMID:16602821
- Kcnn1 (potassium intermediate/small conductance calcium-activated channel, subfamily N, member 1): (TS28, knock-in reporter) PMID:24194600
- Acvr1: (TS28, RNA in situ) PMID:16602821
- Fstl5: (TS28, RNA in situ) PMID:16602821
- Alg2: (TS28, knock-in reporter) PMID:24194600
- Slc25a1 (solute carrier family 25 (mitochondrial carrier, citrate transporter), member 1): (TS28, RT-PCR) PMID:14614146
- Jmjd6: (TS28, RNA in situ) PMID:16602821
- Sycp3: (TS28, knock-in reporter) PMID:24194600
- Fmnl3: (TS28, knock-in reporter) PMID:24194600
- Mertk: (TS28, RNA in situ) PMID:16602821
- Cdkn2c: (TS28, RNA in situ) PMID:16602821
- Slc16a6: (TS28, RNA in situ) PMID:16602821
- Slc6a11: (TS28, knock-in reporter); (TS28, RT-PCR)
- Itgb1: (TS28, RNA in situ) PMID:16602821
- Strn4: (TS28, knock-in reporter) PMID:24194600
- Gpr87: (TS28, knock-in reporter) PMID:24194600
- Nck2: (TS28, RNA in situ) PMID:16602821
- Drd4: (TS28, RNA in situ) PMID:16602821
- Mndal: (TS28, RNA in situ) PMID:16602821
- Synpr: (TS26, western) PMID:19723784
- Cxxc1: (TS28, RNA in situ) PMID:16602821
- Hspb3: (TS28, knock-in reporter) PMID:24194600
- Prkx: (TS20, immunohistochemistry) PMID:15879576; (TS28, RNA in situ) PMID:10729225
- Ntsr1: (TS28, RNA in situ) PMID:16602821; (TS28, RT-PCR)
- Evx2: (TS28, RNA in situ) PMID:16602821
- Pacsin3: (TS28, RNA in situ) PMID:16602821
- Dbr1: (TS28, knock-in reporter) PMID:24194600
- Ackr2: (TS28, RNA in situ) PMID:16602821
- Scn9a: (TS28, knock-in reporter); (TS28, RT-PCR)
- Arl4c: (TS28, RNA in situ) PMID:16602821
- Kcnc4: (TS28, RT-PCR) PMID:21912965
- Fcer1g: (TS28, RNA in situ) PMID:16602821
- Adipor1: (TS28, knock-in reporter) PMID:24194600; (TS28, RT-PCR)
- Htr5a: (TS28, RT-PCR); (TS28, RNA in situ) PMID:16602821
- Sall4: (TS28, RNA in situ) PMID:16602821
- Ahrr: (TS28, knock-in reporter) PMID:24194600
- Itch: (TS28, knock-in reporter) PMID:24194600
- Fkbp1b: (TS28, knock-in reporter) PMID:24194600
- Nrip1 (nuclear receptor interacting protein 1): (TS28, RNA in situ) PMID:16602821
- Stx19: (TS28, knock-in reporter) PMID:24194600
- Cybrd1: (TS28, RNA in situ) PMID:16602821
- Fgf12: (TS22, RNA in situ) PMID:16123981
- Arhgap5: (TS28, RNA in situ) PMID:16602821
- Pdgfb: (TS23, immunohistochemistry) PMID:1324805
- Trim39: (TS28, knock-in reporter) PMID:24194600
- Hdac10: (TS28, knock-in reporter) PMID:24194600; (TS28, RNA in situ) PMID:16602821
- Nlgn1: (TS26, western) PMID:18854036
- Fam120b: (TS28, knock-in reporter) PMID:24194600
- Sin3a: (TS28, RNA in situ) PMID:16602821
- Vps9d1: (TS28, knock-in reporter) PMID:24194600
- Kifc3: (TS28, knock-in reporter) PMID:24194600
- Nup133 (nucleoporin 133): (TS28, knock-in reporter) PMID:24194600
- Hnrnpd: (TS28, RNA in situ) PMID:16602821
- Cdca5: (TS28, knock-in reporter) PMID:24194600
- Rtn4rl1: (TS28, RNA in situ) PMID:14664809; (TS21, RNA in situ) PMID:14664809
- Cnbp (cellular nucleic acid binding protein): (TS28, knock-in reporter) PMID:24194600
- Ephb3: (TS28, RNA in situ) PMID:16602821
- Ssbp3: (TS28, RNA in situ) PMID:16602821
- Tet1: (TS28, RT-PCR) PMID:20639862
- Tbx1: (TS28, RT-PCR) PMID:14614146
- Nagk: (TS28, knock-in reporter) PMID:24194600
- Cbln1 (cerebellin 1 precursor protein): (TS28, RNA in situ) PMID:16602821; (TS28, RT-PCR) PMID:20525073; 1 more
- Tbc1d17: (TS28, RNA in situ) PMID:16602821
- Sorcs3: (TS22, RNA in situ) PMID:24715575
- Gnas: (TS28, RNA in situ) PMID:16602821
- mt-Nd5: (TS28, RNA in situ) PMID:16602821
- Kcnj14 (potassium inwardly-rectifying channel, subfamily J, member 14): (TS28, knock-in reporter) PMID:24194600
- Ino80d: (TS28, knock-in reporter) PMID:24194600
- Prkab1: (TS28, knock-in reporter) PMID:24194600
- Isl1 (ISL1 transcription factor, LIM/homeodomain): (TS21, RNA in situ) PMID:23548689
- Gsc2: (TS28, RNA in situ) PMID:16602821
- Chrd: (TS28, RNA in situ) PMID:16602821
- Fbxw9: (TS28, knock-in reporter) PMID:24194600
- Epb41: (TS28, knock-in reporter) PMID:24194600; (TS28, RNA in situ) PMID:16602821
- Pold2: (TS28, knock-in reporter) PMID:24194600
- Wdr46: (TS28, RNA in situ) PMID:16602821
- Pcna: (TS23, immunohistochemistry) PMID:27596508
- Atp2a2: (TS28, knock-in reporter) PMID:24194600
- Tctn2: (TS28, RNA in situ) PMID:16602821
- Kif1b: (TS28, knock-in reporter) PMID:24194600; (TS28, RNA in situ) PMID:16602821
- D630045J12Rik: (TS28, RNA in situ) PMID:16602821
- Slc50a1 (solute carrier family 50 (sugar transporter), member 1): (TS28, knock-in reporter) PMID:24194600
- Kif18a: (TS28, RNA in situ) PMID:16602821
- Brms1: (TS28, knock-in reporter) PMID:24194600
- Mrps22: (TS28, RNA in situ) PMID:16602821
- Serpine2: (TS27, RNA in situ) PMID:8306878; (TS27, immunohistochemistry) PMID:8306878; 1 more
- Htr4: (TS28, RT-PCR); (TS28, RNA in situ) PMID:16602821; 2 more
- Irak4: (TS28, RNA in situ) PMID:16602821
- Nat1: (TS28, knock-in reporter) PMID:24194600
- Csnk1g1 (casein kinase 1, gamma 1): (TS28, RNA in situ) PMID:16602821
- Hsf1: (TS28, knock-in reporter) PMID:24194600
- Acvr1c: (TS28, knock-in reporter) PMID:24194600; (TS28, RNA in situ) PMID:16602821
- Gstm7: (TS28, RNA in situ) PMID:16602821
- Desi2: (TS28, western) PMID:21553223
- Mcfd2 (multiple coagulation factor deficiency 2): (TS28, RNA in situ) PMID:16602821
- Htr5b: (TS28, RNA in situ) PMID:16602821
- Chic1: (TS28, RNA in situ) PMID:16602821
- Sun2: (TS28, knock-in reporter) PMID:24194600
- Chmp3: (TS28, knock-in reporter) PMID:24194600
- Adcyap1r1: (TS28, RT-PCR) PMID:8892388; (TS27, RT-PCR) PMID:8892388
- Suv39h1: (TS28, RNA in situ) PMID:16602821
- Agt: (TS28, RNA in situ) PMID:16602821
- Tlcd5 (TLC domain containing 5): (TS28, knock-in reporter) PMID:24194600
- Pak1: (TS28, knock-in reporter) PMID:24194600; (TS28, RNA in situ) PMID:16602821
- Serpinb6a: (TS28, northern) PMID:9875564
- Arfgef3: (TS28, RNA in situ) PMID:16602821
- Nras: (TS28, knock-in reporter) PMID:24194600; (TS28, RNA in situ) PMID:16602821
- Calu: (TS28, RNA in situ) PMID:16602821; (TS22, RNA in situ) PMID:22178608; 3 more
- Tmsb4x: (TS20, RNA in situ) PMID:7739809
- Hoxa9: (TS28, RNA in situ) PMID:16602821
- Gabra6: (TS28, RNA in situ) PMID:16602821
- Pafah1b1: (TS28, RNA in situ) PMID:16602821
- Chic2: (TS28, knock-in reporter) PMID:24194600
- Ric8a (RIC8 guanine nucleotide exchange factor A): (TS28, knock-in reporter) PMID:24194600
- C1qb: (TS28, knock-in reporter) PMID:24194600
- Reep1: (TS27, RNA in situ) PMID:24051375; (TS26, RNA in situ) PMID:24051375; 1 more
- Ly6h: (TS28, RNA in situ) PMID:16602821
- Drgx: (TS21, knock-in reporter) PMID:12917357; (TS22, knock-in reporter) PMID:12917357; 2 more
- Gpr37: (TS28, RNA in situ) PMID:16602821; (TS28, knock-in reporter); 1 more
- Zfp689: (TS28, knock-in reporter) PMID:24194600
- Srsf11: (TS28, knock-in reporter) PMID:24194600
- Kctd15: (TS28, knock-in reporter) PMID:24194600
- Ppp4r1: (TS28, RNA in situ) PMID:16602821
- Scrn1: (TS28, RNA in situ) PMID:16602821
- Cript: (TS28, knock-in reporter) PMID:24194600
- Efna3: (TS28, RNA in situ) PMID:16602821
- Adam11: (TS20, RNA in situ) PMID:12088751; (TS28, knock-in reporter) PMID:24194600; 1 more
- Spp1: (TS28, knock-in reporter) PMID:24194600
- Fam131a: (TS28, RNA in situ) PMID:16602821
- Nckap5l: (TS28, RNA in situ) PMID:16602821
- Gabarapl2: (TS28, knock-in reporter) PMID:24194600
- Hhipl1: (TS28, knock-in reporter) PMID:24194600
- Pbx3: (TS28, knock-in reporter) PMID:24194600
- Kif3c: (TS28, knock-in reporter) PMID:24194600
- Tek: (TS28, RNA in situ) PMID:16602821
- Cab39l: (TS28, knock-in reporter) PMID:24194600; (TS28, RNA in situ) PMID:16602821
- Med1: (TS26, RNA in situ) PMID:12270043; (TS28, RNA in situ) PMID:16602821
- Adarb1: (TS28, RNA in situ) PMID:16602821
- Rab27b: (TS28, knock-in reporter) PMID:24194600
- Sema7a: (TS28, RNA in situ) PMID:16602821
- Ranbp1: (TS28, RT-PCR) PMID:14614146
- Actrt3 (actin related protein T3): (TS28, knock-in reporter) PMID:24194600
- Ermp1: (TS28, knock-in reporter) PMID:24194600
- Bptf: (TS28, RNA in situ) PMID:16602821
- Syngr3: (TS28, RNA in situ) PMID:16602821
- Dtnbp1: (TS28, RNA in situ) PMID:16602821
- Lzts3: (TS28, RNA in situ) PMID:16602821
- Dvl1: (TS28, RNA in situ) PMID:16602821; (TS25, RNA in situ) PMID:16487141
- Aatf (apoptosis antagonizing transcription factor): (TS28, RNA in situ) PMID:16602821
- Gstm2: (TS28, RNA in situ) PMID:16602821
- Carm1 (coactivator-associated arginine methyltransferase 1): (TS28, RNA in situ) PMID:16602821
- Dbh: (TS28, RT-PCR) PMID:26402067
- Dusp2: (TS28, RNA in situ) PMID:16602821
- Emc10: (TS28, knock-in reporter) PMID:24194600
- Fmod (fibromodulin): (TS28, RNA in situ) PMID:16602821
- Med26: (TS28, RNA in situ) PMID:16602821
- Klk1b4: (TS28, RNA in situ) PMID:16602821
- Sirt3: (TS28, knock-in reporter) PMID:24194600
- Prkcz: (TS28, RNA in situ) PMID:16602821
- Ppfia2: (TS28, western) PMID:21618221; (TS28, immunohistochemistry) PMID:21618221
- Camk2d (calcium/calmodulin-dependent protein kinase II, delta): (TS28, RNA in situ) PMID:16602821
- Il15: (TS28, knock-in reporter) PMID:24194600
- Rapsn: (TS28, RNA in situ) PMID:16602821
- Tango2: (TS28, RT-PCR) PMID:14614146
- Axin2: (TS28, knock-in reporter) PMID:24194600
- Rad1: (TS28, knock-in reporter) PMID:24194600
- Cdkl4: (TS28, knock-in reporter) PMID:24194600
- Lrrfip1 (leucine rich repeat (in FLII) interacting protein 1): (TS28, knock-in reporter) PMID:24194600
- Hes5: (TS28, RNA in situ) PMID:16602821
- Fgf11: (TS28, RNA in situ) PMID:16602821; (TS28, RNA in situ) PMID:10644718
- Or8b39: (TS28, RNA in situ) PMID:16602821
- Rimklb: (TS28, knock-in reporter) PMID:24194600
- Yju2: (TS28, knock-in reporter) PMID:24194600
- Trim44: (TS28, RNA in situ) PMID:16602821
- Dyrk1a: (TS28, RNA in situ) PMID:16602821
- Asah1 (N-acylsphingosine amidohydrolase 1): (TS28, RNA in situ) PMID:16602821
- Galr1: (TS28, RT-PCR)
- Dvl2: (TS28, RNA in situ) PMID:16602821; (TS25, RNA in situ) PMID:16487141
- Agap1 (ArfGAP with GTPase domain, ankyrin repeat and PH domain 1): (TS28, RNA in situ) PMID:16602821
- Serf2 (small EDRK-rich factor 2): (TS28, knock-in reporter) PMID:24194600
- Dbn1: (TS28, knock-in reporter) PMID:24194600
- Creb3l4: (TS28, RNA in situ) PMID:16602821
- Kctd18: (TS28, RNA in situ) PMID:16602821
- Capg: (TS28, RNA in situ) PMID:16602821
- Pcyt1a: (TS28, RNA in situ) PMID:16602821
- Dnm2: (TS28, RNA in situ) PMID:16602821
- Klhdc2: (TS28, knock-in reporter) PMID:24194600
- Zeb1: (TS28, RNA in situ) PMID:16602821
- Alg11: (TS28, knock-in reporter) PMID:24194600
- Cpt2: (TS28, RNA in situ) PMID:16602821
- Dlg1: (TS28, RNA in situ) PMID:16602821
- Ikzf4: (TS28, RNA in situ) PMID:16602821
- Pfdn5: (TS28, knock-in reporter) PMID:24194600
- Wwox: (TS28, immunohistochemistry) PMID:17360458; (TS27, western) PMID:15026124
- Hacd3: (TS28, RNA in situ) PMID:16602821
- Nes (nestin): (TS22, immunohistochemistry) PMID:18413296; (TS28, RNA in situ) PMID:16602821; 2 more
- Cln3: (TS28, RNA in situ) PMID:16602821
- Txnrd2: (TS28, RT-PCR) PMID:14614146
- Etv1: (TS28, RNA in situ) PMID:16602821
- Slc22a17: (TS28, RNA in situ) PMID:16602821
- Cd5l: (TS28, RNA in situ) PMID:16602821
- Med15: (TS28, RT-PCR) PMID:14614146
- Atn1: (TS28, knock-in reporter) PMID:24194600
- Sfrp1: (TS28, RNA in situ) PMID:16602821
- Ddx17 (DEAD box helicase 17): (TS28, RNA in situ) PMID:16602821
- Itga3 (integrin alpha 3): (TS28, RNA in situ) PMID:16602821
- Hdac2 (histone deacetylase 2): (TS28, RNA in situ) PMID:16602821
- Pde4c: (TS28, knock-in reporter) PMID:24194600
- Ppp4r3b: (TS28, RNA in situ) PMID:16602821
- Sh3tc2: (TS28, knock-in reporter) PMID:24194600
- Ngb: (TS28, western) PMID:27542528
- Klhl3: (TS28, knock-in reporter) PMID:24194600
- Acvrl1: (TS28, RNA in situ) PMID:16602821; (TS28, knock-in reporter); 1 more
- C1qtnf5: (TS28, knock-in reporter) PMID:24194600
- Bmp7: (TS28, RNA in situ) PMID:16602821
- Dcn: (TS28, RNA in situ) PMID:16602821
- Sez6l: (TS28, RNA in situ) PMID:16602821
- Nrn1l: (TS28, knock-in reporter) PMID:24194600
- Ebf3 (early B cell factor 3): (TS22, RNA in situ) PMID:12917357
- Zfp2: (TS28, RNA in situ) PMID:3409867
- Pex26 (peroxisomal biogenesis factor 26): (TS28, knock-in reporter) PMID:24194600
- Ccnq: (TS28, knock-in reporter) PMID:24194600
- Zwilch: (TS28, knock-in reporter) PMID:24194600
- Cdc6: (TS28, RNA in situ) PMID:16602821
- Tmed4: (TS28, RNA in situ) PMID:16602821
- Adcy6: (TS28, RNA in situ) PMID:16602821
- Cds2 (CDP-diacylglycerol synthase 2): (TS28, RNA in situ) PMID:16602821
- Chrna6: (TS28, RNA in situ) PMID:16602821
- Mpdz: (TS28, RNA in situ) PMID:16602821
- Sh3gl2: (TS28, RNA in situ) PMID:10816441
- Elavl1: (TS28, RNA in situ) PMID:16602821
- Atxn1: (TS28, RNA in situ) PMID:8789437
- Usf3: (TS28, knock-in reporter) PMID:24194600
- Zfp945: (TS28, RNA in situ) PMID:16602821
- Maob: (TS22, immunohistochemistry) PMID:12900932; (TS23, immunohistochemistry) PMID:12900932; 3 more
- Zfp346: (TS28, knock-in reporter) PMID:24194600
- Apod: (TS28, RNA in situ) PMID:16602821
- Ccdc28a: (TS28, knock-in reporter) PMID:24194600
- Thsd7a: (TS28, knock-in reporter) PMID:24194600; (TS28, RNA in situ) PMID:16602821
- Zbtb4: (TS28, knock-in reporter) PMID:24194600
- Sema4d: (TS28, knock-in reporter) PMID:24194600; (TS28, RNA in situ) PMID:16602821; 2 more
- Cdc34: (TS28, knock-in reporter) PMID:24194600
- Heyl: (TS28, knock-in reporter) PMID:24194600
- Prkaa2: (TS28, knock-in reporter) PMID:24194600
- Ubn2: (TS28, RNA in situ) PMID:16602821
- Rab23: (TS28, knock-in reporter) PMID:24194600; (TS28, RNA in situ) PMID:16602821
- Nsf: (TS28, knock-in reporter) PMID:24194600; (TS28, RNA in situ) PMID:16602821
- Stx18: (TS28, knock-in reporter) PMID:24194600
- B3gnt2: (TS28, RT-PCR)
- Scg2: (TS28, knock-in reporter) PMID:24194600; (TS28, RNA in situ) PMID:16602821
- Grm7: (TS28, knock-in reporter); (TS28, RT-PCR)

Identifier: EMAPA:32678
Parent terms: part of brain
Child terms with annotated genes: brainstem nucleus (408); brainstem reticular formation (35); brainstem white matter (13)
